# GO0048665 neuron fate specification

Organism: Rattus norvegicus
Source: miEAA, miRWalk GO mature

microRNAs (1):
rno-miR-31a-5p
